Cell type: Gamma delta(γδ) T cell, Lung
Species: Mus musculus
Database: CellMarker 2.0
Cell Ontology: CL:0000798
Papers: Soluble PD-L1 improved direct ARDS by reducing monocyte-derived macrophages. JCI insight 2019 (PMID 31829999)
Tissue: Lung
Condition: normal

Marker genes (2):
- Cd3e (CD3 antigen, epsilon polypeptide): reported as CD3; experiment (PMID 31829999)
- TCRγ: experiment (PMID 31829999)
